Rosai-Dorfman disease
Homo sapiens, Enrichr library Rare Diseases AutoRIF ARCHS4 Predictions

Set type: genes associated with a disease
Resource: https://amp.pharm.mssm.edu/geneshot/

Genes (200):
RNF19B, ABCD1, ZC3H12A, ITGAX, SOCS1, ADORA2A, NCF1C, MMP9, SUSD6, RAPGEF1, EHBP1L1, GPR132, TMBIM1, ARHGAP30, MX2, LCP2, ARHGAP31, RPS6KA1, TBC1D2B, TNIP1, PSAP, UNC93B1, ELF4, HCK, NCF1,
ARHGEF11, ZNFX1, SQOR, NFKBIE, AP5B1, SPHK1, TRAF1, SRC, APOBR, NFKB1, MGAT1, DRAM1, ARAP1, GBP2, MYO9B, GMIP, EFHD2, EMILIN2, CYTH4, LCP1, SLAMF1, LAP3, NOD2, TNFAIP2, TRIM25,
MMP19, RAB35, CD68, IFNGR2, CTSZ, ELL, IRAK2, PLEKHO1, PPP1R18, STX11, CHST11, CYBB, C5AR1, PIK3R5, NINJ1, LILRB1, LYN, PLEKHO2, PILRA, N4BP1, IL4R, CD274, LILRB3, LILRB5, NCF2,
GNAI2, DHX58, VASP, TMEM127, GAK, SOD2, C3AR1, PLEKHM2, SIRPA, EHD1, NFKB2, TOM1, STAB1, SPI1, TLR8, TYROBP, MAPKAPK2, ADA2, FGR, RAB7B, LITAF, TNFRSF1B, CTSB, PRKCD, PTPN1,
CCR1, MYO1G, STAT6, ADGRE2, IFI30, TFEB, HLA-A, CREG1, CSK, CSF1R, CD4, GM2A, ARHGEF2, AQP9, OSCAR, KLF13, STK40, CTSH, MSC, ICAM1, RASSF5, PPM1M, IL1RN, IL27, ACSL1,
AMPD3, PFKFB3, VSIG4, SOCS3, LAMP1, CH507-9B2.1, IRF5, TYMP, SLC43A2, STAT5A, PARP12, VAV1, LILRB2, CYTH1, BCL3, HCLS1, SBNO2, CTSS, C1QA, GRAMD1A, ANXA11, SLAMF7, NCKAP1L, RHOG, SLC2A6,
GPR84, FCGRT, CCRL2, OASL, SIGLEC9, CD40, FTL, METRNL, GRN, TICAM1, HK3, ARRB2, RIN3, CD163, TGFB1, FLVCR2, LGALS9, C1QC, LACTB, SIGLEC1, TAP1, RELB, CEBPB, SLC15A3, TCIRG1,
MAN2B1, PIK3AP1, IL10RA, NPL, PIM3, TLR2, CCR5, THEMIS2, TNFRSF14, LILRB4, CD14, NUCB1, SH3BP1, FURIN, OGFR, PLAUR, ZNF710, ISY1-RAB43, HELZ2, CHMP4B, MOB3C, LAPTM5, FMNL1, PARP10, FOSL2
